# Platinum compounds

Organism: Homo sapiens
Source: DGIdb

Targets (35):
- SLC19A1 (solute carrier family 19 member 1): PharmGKB
- MALAT1 (metastasis associated lung adenocarcinoma transcript 1): PharmGKB
- POLR1G (RNA polymerase I subunit G): PharmGKB
- APLF (aprataxin and PNKP like factor): PharmGKB
- CXXC4 (CXXC finger protein 4): PharmGKB
- TP53 (tumor protein p53): PharmGKB
- ABCG2 (ATP binding cassette subfamily G member 2 (JR blood group)): PharmGKB
- NAT2 (N-acetyltransferase 2): PharmGKB
- KLC3 (kinesin light chain 3): PharmGKB
- NOS3 (nitric oxide synthase 3): PharmGKB
- RRM1 (ribonucleotide reductase catalytic subunit M1): PharmGKB
- GSTM1 (glutathione S-transferase mu 1): PharmGKB
- NUP107 (nucleoporin 107): PharmGKB
- HLA-DOB (major histocompatibility complex, class II, DO beta): PharmGKB
- IGF2 (insulin like growth factor 2): PharmGKB
- WNT5B (Wnt family member 5B): PharmGKB
- TMEM167A (transmembrane protein 167A): PharmGKB
- AXIN2 (axin 2): PharmGKB
- PPP1R13L (protein phosphatase 1 regulatory subunit 13 like): PharmGKB
- YAP1 (Yes1 associated transcriptional regulator): PharmGKB
- XPA (XPA, DNA damage recognition and repair factor): PharmGKB
- DPYD (dihydropyrimidine dehydrogenase): PharmGKB
- HSPA5 (heat shock protein family A (Hsp70) member 5): PharmGKB
- IGF2-AS (IGF2 antisense RNA): PharmGKB
- INS-IGF2 (INS-IGF2 readthrough): PharmGKB
- DYNC2H1 (dynein cytoplasmic 2 heavy chain 1): PharmGKB
- ATP7A (ATPase copper transporting alpha): PharmGKB
- CCN4 (cellular communication network factor 4): PharmGKB
- H19 (H19 imprinted maternally expressed transcript): PharmGKB
- CDA (cytidine deaminase): PharmGKB
- IL16 (interleukin 16): PharmGKB
- WIF1 (Wnt inhibitory factor 1): PharmGKB
- NQO1 (NAD(P)H quinone dehydrogenase 1): PharmGKB
- MTR (5-methyltetrahydrofolate-homocysteine methyltransferase): PharmGKB
- ERCC3 (ERCC excision repair 3, TFIIH core complex helicase subunit): PharmGKB
